Eulemur fulvus collaris: curated Gene Ontology annotations
Source: UniProt-GOA
Evidence codes: ISS sequence or structural similarity

androgen receptor signaling pathway (biological process, GO:0030521)
- AR (Androgen receptor): involved in, ISS

intracellular receptor signaling pathway (biological process, GO:0030522)
- AR: involved in, ISS

negative regulation of extrinsic apoptotic signaling pathway (biological process, GO:2001237)
- AR: acts upstream of, ISS

positive regulation of cell population proliferation (biological process, GO:0008284)
- AR: involved in, ISS

positive regulation of gene expression (biological process, GO:0010628)
- AR: involved in, ISS

positive regulation of transcription by RNA polymerase II (biological process, GO:0045944)
- AR: involved in, ISS

regulation of protein localization to plasma membrane (biological process, GO:1903076)
- AR: acts upstream of, ISS

DNA-binding transcription factor activity (molecular function, GO:0003700)
- AR: enables, ISS

androgen binding (molecular function, GO:0005497)
- AR: enables, ISS

beta-catenin binding (molecular function, GO:0008013)
- AR: enables, ISS

nuclear receptor activity (molecular function, GO:0004879)
- AR: enables, ISS

transcription cis-regulatory region binding (molecular function, GO:0000976)
- AR: enables, ISS

chromatin (cellular component, GO:0000785)
- AR: located in, ISS

cytoplasm (cellular component, GO:0005737)
- AR: located in, ISS

mitochondrial inner membrane (cellular component, GO:0005743)
- MT-CYB (Cytochrome b): located in, ISS

nucleus (cellular component, GO:0005634)
- AR: located in, ISS
